GO term: 10-formyltetrahydrofolate metabolic process
Species: Mus musculus
Database: Gene Ontology annotations
Description: The chemical reactions and pathways involving 10-formyltetrahydrofolate, the formylated derivative of tetrahydrofolate.
Identifier: GO:0009256
Synonyms: 10-formyl-THF metabolic process; 10-formyl-THF metabolism; 10-formyltetrahydrofolate metabolism
Parent terms: is a dicarboxylic acid metabolic process; is a tetrahydrofolate metabolic process
Child terms with annotated genes: 10-formyltetrahydrofolate catabolic process (3)
Aspect: biological process
Evidence codes: IEA electronic annotation; ISO sequence orthology

Genes annotated directly (1):
- Mthfd2l (methylenetetrahydrofolate dehydrogenase (NADP+ dependent) 2-like): involved in, ISO; IEA

Further genes annotated to more specific terms (3):
Aasdhppt, Aldh1l1, Aldh1l2
